Set: Prazepam
Species: Homo sapiens
Database: Harmonizome dataset HMDB Metabolites of Enzymes
Link: http://www.hmdb.ca/metabolites/HMDB15527
Set type: metabolite
Association: protein-metabolite associations by manual literature curation
Measurement: association by literature curation

Genes (17):
GABRR1 CYP3A4 GABRG3 GABRG2 GABRA5 GABRD GABRB3 GABRB2 GABRE GABRA3 GABRG1 GABRP GABRB1 GABRA1 GABRR3 GABRA2 GABRR2
